Organism: Homo sapiens
Source: DSigDB
Evidence: PubChem bioassay activity

Targets (2):
- ESR1 (estrogen receptor 1): Potency 34.1666 uM; ER Potency (uM) 43.0132 uM
- CYP19A1 (cytochrome P450 family 19 subfamily A member 1): Potency 68.1713 uM

Compound: 1-Methyl-3-nitro-1-nitrosoguanidine
